Organism: Homo sapiens
Source: miEAA, miRBase Seed family mature

microRNAs (1):
- hsa-miR-551b-5p

microRNA set: AAAUCAA
